microRNA set: 17beta-estradiol (E2)
Species: Homo sapiens
Database: miEAA, SM2miR mature

microRNAs (52):
hsa-let-7a-5p, hsa-let-7b-5p, hsa-let-7c-5p, hsa-let-7d-5p, hsa-let-7e-5p, hsa-let-7f-5p, hsa-let-7g-5p, hsa-let-7i-5p, hsa-miR-1-3p, hsa-miR-103a-3p, hsa-miR-107, hsa-miR-10b-5p, hsa-miR-124-3p, hsa-miR-126-3p, hsa-miR-126-5p, hsa-miR-128-3p, hsa-miR-143-3p, hsa-miR-146a-5p, hsa-miR-15b-5p, hsa-miR-17-5p, hsa-miR-1915-3p, hsa-miR-200a-3p, hsa-miR-200b-3p, hsa-miR-200c-3p, hsa-miR-203a-3p,
hsa-miR-21-5p, hsa-miR-211-5p, hsa-miR-216a-5p, hsa-miR-23a-3p, hsa-miR-23b-3p, hsa-miR-27a-3p, hsa-miR-27b-3p, hsa-miR-302b-5p, hsa-miR-30b-5p, hsa-miR-30c-5p, hsa-miR-337-3p, hsa-miR-34b-3p, hsa-miR-409-5p, hsa-miR-424-5p, hsa-miR-506-3p, hsa-miR-518c-5p, hsa-miR-518d-3p, hsa-miR-518e-3p, hsa-miR-520d-3p, hsa-miR-524-3p, hsa-miR-524-5p, hsa-miR-526b-5p, hsa-miR-542-3p, hsa-miR-638, hsa-miR-663a,
hsa-miR-9-5p, hsa-miR-98-5p
